# ZNF561 (zinc finger protein 561)

Organism: Homo sapiens
Source: ChEA3 tissue library, prostate
Content: genes co-expressed with the factor in samples of this tissue

Co-expressed genes (300):
COPS2, ZNF260, CCNG1, RAB11A, MIMS2, ZNF134, ZNF627, HDHD2, KLHL9, ZNF420, CMTR2, ZNF24, TPT1, FHIP2A, PHKB, ZFP28, CLCN3, ZNF582, LAMP2, KLHL28, SLC25A30, DCTN4, IREB2, DDX6, ST13,
AK3, TMEM87A, ZNF254, FBXL17, UFL1, CPNE3, APH1B, ZNF253, MINDY3, ZNF14, CCNT1, UBFD1, TM9SF2, AC006116.27, ZBTB6, DCTN5, CD164, ZNF189, RRM2B, AP1G1, VTA1, ZNF510, MED23, TRIM4, RPL23,
BECN1, AP3S2, CDC42SE2, CDK8, GOLPH3L, TXNL1, NDUFV2, CIPC, WWP1, ZNF28, SHOC2, NECAP1, RBM18, MDM2, MPZL3, ZNF542P, LIG4, ZNF823, SMARCE1, PIGN, ZNF271P, SESN1, ZNF468, ST7, SPTY2D1,
ARFIP1, VPS35, ZBTB33, RNF141, MEX3C, MYO6, KLHL1, USP9Y, ZNF569, ARPP19, FBXO28, RPS15A, TMEM33, MFAP3, ATOSA, ZNF211, MARCHF5, PEX12, CNDP2, RPL17, CYB5A, GID4, KBTBD7, CCNI, RP11-255H23.2,
TRAPPC13, ITFG1, RAB18, PDSS2, ZNF658B, SVIP, ARK2N, ZNF195, SPIN1, IGBP1, LLNLR-285B5.1, APOBEC3H, GABARAPL2, ZNF616, PRKAG1, DCUN1D1, RCBTB1, GDI2, CDC40, ZNF304, CLDN12, ZNF415, COPB1, ZNF181, SEL1L3,
RPS27L, FAM218A, MAPK1, SERINC1, DHRS7, RABL3, HTR2C, TDRP, GTPBP10, RCHY1, DNAJA2, NACA, OLA1, UBE4A, VWA8, THRB, ZNF132, FBXO3, ATXN10, URI1, TRIM23, CHIC1, PPP6C, EPM2AIP1, PLGRKT,
NARS1, FANCF, CREBL2, NBR1, ZNF606, CDH1, CFAP97, ZNF607, RFX7, HSPA8P8, ZNF816, GASK1B, FKTN, CUL4B, RANBP6, ZNF680, ATG4A, ZNF286A, ANKEF1, SNAPC3, ADAM10, LSM14A, RAB8B, AIG1, RP11-288G3.4,
ATE1, UBQLN2, CDC37L1, RP11-341B24.3, ZNF146, RPL32P29, IFT70A, DBT, F8, AAGAB, DGKH, NT5DC1, C11orf71, RAB10, SEPTIN11, CAT, ZNF736, TVP23B, ZNF322, ZNF148, ARMCX5, PABIR1, USP3, NUDT12, ZNF780B,
RBBP9, ZBTB34, IMMP2L, ZNF772, SRSF8, MMUT, HBS1L, CCDC117, DENND1B, SCOC, FRS2, TTC19, BP-2171C21.4, UPRT, ZBTB26, SLITRK3, LRBA, ZSCAN32, G3BP2, TCEAL8, DUSP16, GULP1, DHX40, USP46, ADNP,
FEM1C, NETO1, RAB9A, COG3, RAB6C, TMEM144, GSPT1, TMED10, IDH1, METTL25, LANCL1, ZNF84, UBXN2B, SRR, RPS13, GPRASP3, EID1, SLC35A5, VAMP7, ZNF528, ZNG1E, SNRPN, KCNN2, LUZP2, RNF38,
RMP64, ANKRD46, IPO8, STRBP, ZNF32, ASB7, FOLH1, VPREB3, STX3, ESD, MIER3, ZNF737, FASTKD5, TRMT5, ZXDB, ASF1A, SUCLG2, GOT2P2, ZNF770, CAB39L, IFNAR1, ZNF883, AKTIP, SLC39A9, REST,
CSMD1, CUL4A, ZBTB43, TMED7, ZNF565, UBAC2, LAMTOR3, JADE3, CCNG2, ZNF700, RSPRY1, SLC35E1, RPL3, C21orf91, AIDA, RNF185, C18orf32, LNX2, NUS1, SLC31A1, AGK, RHOT1, AP5M1, ATMIN, ATXN7L3B
